# glycoprotein metabolic process (GO:0009100)

Organism: Danio rerio
Source: FishEnrichr library GO Biological Process 2018
Set type: genes annotated to a Gene Ontology biological process

Genes (15):
aga, engase, man1a1, man1a2, man1b1a, man1b1b, man2a1, man2a2, man2b1, man2b2, manba, ngly1, park7, si:dkey-183c6, zgc:153169
